# hexosaminidase activity

Organism: Gallus gallus
Source: Gene Ontology annotations
Aspect: molecular function
Evidence codes: IBA biological aspect of ancestor; IEA electronic annotation

Catalysis of the cleavage of hexosamine or N-acetylhexosamine residues (e.g. N-acetylglucosamine) residues from gangliosides or other glycoside oligosaccharides.

Genes annotated directly (4):
- HEXB (hexosaminidase subunit beta): enables, IEA
- HEXDC (hexosaminidase D): enables, IEA; IBA
- HEXDCL (hexosaminidase (glycosyl hydrolase family 20, catalytic domain) containing-like): enables, IEA; IBA
- MGEA5 (meningioma expressed antigen 5 (hyaluronidase)): enables, IBA; IEA

Further genes annotated to more specific terms (15):
- A0A8V0X329
- CEMIP (cell migration inducing hyaluronan binding protein)
- CEMIP2 (cell migration inducing hyaluronidase 2)
- ENGASE (endo-beta-N-acetylglucosaminidase)
- GM2A (GM2 ganglioside activator)
- HEXA (hexosaminidase subunit alpha)
- HYAL1 (hyaluronoglucosaminidase 1)
- HYAL2 (hyaluronidase 2)
- HYAL3 (hyaluronoglucosaminidase 3)
- HYAL6 (hyaluronoglucosaminidase 6)
- LOC415478 (transmembrane protein 2-like)
- LYZ (lysozyme)
- NAGA (alpha-N-acetylgalactosaminidase)
- NAGLU (N-acetylglucosaminidase, alpha)
- SPAM1 (sperm adhesion molecule 1)

Identifier: GO:0015929
Parent terms: is a hydrolase activity, hydrolyzing O-glycosyl compounds
Child terms with annotated genes: hyalurononglucosaminidase activity (9); alpha-N-acetylglucosaminidase activity (1); beta-N-acetylhexosaminidase activity (7); alpha-N-acetylgalactosaminidase activity (1); endogalactosaminidase activity (1)
